Organism: Homo sapiens
Source: ChEA3 tissue library, urinary
Content: genes co-expressed with the factor in samples of this tissue

Co-expressed genes (300):
KMT2C, USP34, BICRAL, VCPIP1, BRAF, ARFGEF1, ARID2, PUM2, ASH1L, USF3, MKLN1, TNRC6B, VPS13D, SNX13, HECTD1, AKAP11, SOS1, PCMTD1, SPG11, EP300, RFX7, RP11-274B21.1, RALGAPA1, PAN3, SOS2,
VPS13B, NF1, BLTP1, CDK13, ATP7A, HERC1, UBR2, BIRC6, RELCH, ZNF407, NCOA1, AP004289.2, UBR5, ERBIN, TET2, ZNF292, LRBA, RBL2, ATF7IP, WDFY3, RALGAPB, SETD2, HELZ, VPS13C, TET3,
ATAD2B, SAMD12, ARHGAP5, ZMYM2, AFF4, MARF1, CNOT6L, COG3, FBXL4, LNPEP, RNF111, CHD9, UBR1, SCAF11, NIPBL, DENND4C, MON2, CHD6, WDR7, FRYL, BNIP3P40, NCOA3, NFAT5, DDX6, BRD10,
MYCBP2, SIPA1L1, PCF11, ARFGEF2, KMT2E, FNDC3A, KDM4C, TMEM131, MED13, DMXL2, SYNRG, AP1G1, RAB11FIP1P1, BRWD3, PIAS1, ATG2B, COG5, ZNF252P, MGA, RABGAP1L, SP1, ARID1B, RC3H1, UBE4A, ZNF800,
CCSER2, MLLT10, LYST, BPTF, OXR1, KAT6A, RP1-37M3.8, SMG1, ITSN2, DMXL1, AC003989.4, RNF19A, MED13L, SATB1, ARHGAP32, DENND1B, AHR, DICER1, TRERF1, PIKFYVE, ZNF236, TULP4, FBXO38, VPS8, PRDM2,
ELF1, UBR4, DENND4A, TNKS2, AC007790.4, RFX3, HEATR5B, BMPR2, KIDINS220, ACAP2, TRIP12, ZDHHC21, ZFC3H1, ZNF81, ANKRD17, SECISBP2L, DOCK1, SP3, TC2N, GTF2I, CCSER1, KDM7A, KIF16B, LONP2, MRTFB,
RREB1, LATS1, SPIDR, ZBED6, MECOM, TANC2, CCDC186, ARAP2, VWA8, TRIP11, MLH3, ZNF41, OMG, PPP6R3, SPTLC2, ZNF808, INPP4A, VPS54, ATP11B, KMT2A, LPP, ZNF106, SMCHD1, ANKIB1, KRIT1,
KLF3, ZNF655, TRPM7, ZNF704, PIK3C2A, CHD2, MBD5, BNIP3P10, PCNX1, AC024560.3, MAPK10, ZFP62, PARP8, MAML3, KANSL1, ETV6, DOP1A, ZZEF1, ITCH, MBNL2, ANKHD1, JAK2, RABGAP1, CLOCK, FRY,
DNAJC13, INO80D, ZNF160, ASXL2, TRAPPC9, ATOSA, USP15, ZNF737, ZBTB44, PTBP3, MSI2, ZNF107, CREBBP, ERCC6, BAZ2B, ZNF33A, ZBTB37, IKZF2, LCOR, CAP2P1, CEP192, PSME4, PIK3C2B, PGAP1, KLHL24,
UBN2, PTPN13, ZNF254, ARHGAP12, TCP11L2, RESF1, SESTD1, RP11-393I2.2, CENPUP2, ZNF460, TBL1XR1, TMTC2, SERINC5, ZCCHC2, PBX1, UBXN2B, UBR3, RNF38, FNIP1, SMG1P3, GAREM1, MAP3K5, GRK3, MYO9A, DNAAF9,
USP24, OGT, KDM5A, MAP4K3, SLK, TBCK, SIDT1, ZNF91, FBXL17, RPL9P30, RP11-420A21.1, RP5-1049G16.4, TIGD1, STK38, PHF12, SMAD4, SGMS1, REV1, TRANK1, DOCK8, USP47, STON2, DENND2D, ALMS1, STXBP5,
ZNF652, CERT1, DDI2, SZT2, CLASP1, ATXN1, SMG1P1, ZNF680, BNIP3P39, AP000769.1, ELK4, COX5BP3, WDR20, LRRN3, DNAJC3, TLK1, PTK2, HUWE1, TOP2B, CCNT2, FCHSD2, TP53BP1, SMARCA2, AC003989.3, TBC1D5

Transcription factor: NCOA2 (nuclear receptor coactivator 2)
